Organism: Homo sapiens
Source: Harmonizome dataset GeneSigDB Published Gene Signatures
Set type: PubMedID
Association: gene-PubMedID associations by PubMedID of publication reporting gene signature
Measurement: association by data aggregation

Genes (15):
PLD3, RXRA, TP53, SOCS2, MECOM, TXNIP, MPL, TIE1, NOTCH1, ZBTB16, NF1, FLT3, ELF4, MTMR11, JUNB

Gene list: 16423987-SuppTable3e
Study: PMID:16423987
Link: http://genesigdb.org/genesigdb/signaturedetail.jsp?signatureId=16423987-SuppTable3e
